Organism: Saccharomyces cerevisiae
Source: YeastEnrichr library GO Biological Process 2018
Set type: genes annotated to a Gene Ontology biological process

Genes (13):
ASF1, CST6, HMS2, HSF1, INO80, MGA1, RRD1, RTT109, SET1, SFL1, SKN7, SPT6, SUB1

Set: regulation of DNA-templated transcription in response to stress (GO:0043620)
